Organism: Homo sapiens
Source: Harmonizome dataset GO Biological Process Annotations 2023
Set type: biological process
Association: gene-biological process associations from curated gene annotations
Measurement: association by literature curation

Genes (22):
TEX15 APOBEC3D ZNF91 MOV10 SPOCD1 SIRT6 APOBEC3H TUT4 ZNF93 DDX4 TDRD9 APOBEC3C SMYD5 APOBEC3B UBR2 APOBEC3G TEX19 APOBEC3F APOBEC3A TUT7 TDRD12 SIRT7

Gene set: retrotransposon silencing
Link: http://amigo.geneontology.org/amigo/term/GO_0010526
